Organism: Homo sapiens
Source: Enrichr library PFOCR Pathways 2023
Set type: genes read from a pathway figure of a published paper
Resource: https://pfocr.wikipathways.org/

Genes (9):
KRAS, BRAF, SHOC2, RAF1, MAP2K2, SOS1, RGL2, ARAF, MAP2K1

Set: PMC5795380 F1
Study: PMC5795380
